Organism: Homo sapiens
Source: ChEA3 tissue library, skin
Content: genes co-expressed with the factor in samples of this tissue

Co-expressed genes (300):
FGF13, FAM228B, KLRD1, TPH2, CFAP69, INTU, KIAA1328, TCAF2, NOPCHAP1, CLN5, ADAM32, FBXO15, MTRFR, CCDC122, SZT2, KYNU, RPAP2, TOGARAM2, MYLK3, ZC3H11D, PCDHA4, ADAMTSL3, ZNF37A, ATP10B, EFHC1,
FRK, CCDC144A, POTEC, ATP9B, ASB3, MCF2L2, PGM5P2, ABCC9, TEX9, TTC7B, DDHD1, HELB, WDPCP, HLA-DQA1, MIPOL1, OPHN1, SPATA6L, FSIP2, FAM241A, SHISA9, ODF2L, C4BPB, CCDC169, FCRL5, ZNF670-ZNF695,
TRAPPC3L, KPNA5, RPS6KA5, CYP46A1, ZNF37BP, PARP15, ACSM2A, L2HGDH, NXNL2, XRCC2, KCNV1, PUS7L, XAF1, CCDC30, CFLAR, CCDC125, SULT1B1, LINC02898, EYS, ORC4, GBP4, ALPK1, ASTN2, TMC2, VPS13B,
REXO1L1P, TMEM182, SFT2D2, MAB21L3, MGAT4C, SPTLC3, HTRA4, RP11-455G16.1, ZSCAN30, SLFN12L, ZNF280D, RP11-749H20.3, CYP3A5, HTN1, C12orf76, CYSLTR1, KCNB1, TCTN1, REL, ARHGAP15, INO80C, TPTEP1, ASB4, NEDD4, ATXN3,
ACOT11, GPR137C, SCART1, SLC35E3, TPRXL, GADL1, SHPRH, GALR1, NFX1, TMEM212, FTO, ZDHHC15, CFAP54, CCDC144BP, ZNF519, ZNF480, SPINK9, ZNF445, EFCAB3, AP002962.1, EPB41L4A, UNC80, TIGD1, CYB5R4, WTIP,
DELEC1, LDHAL6CP, RP11-47I22.4, CSMD3, POLR1HASP, ZNF506, ERVW-1, RP11-536C10.3, TBC1D8B, ANKRD36BP2, ZNF26, ABCA9, STARD8, MYORG, KIR3DX1, STK33, POU5F2, CCDC90B, AL023806.1, B4GALNT2, OLA1P3, BLOC1S6, CTD-2554C21.2, SRD5A1, SSTR2,
SOD2, ADH4, TFPI, C4orf36, EFCAB6, RP11-153M7.3, UGT8, AC008072.1, EPPIN, TTC34, KCNE4, HLA-L, FAM221A, ACSM2B, CDKL5, SMAD2, CHST12, RNF125, DYNAP, OR11A1, RP11-307A17.2, DNAJC10, TEX35, AGO3, HNRNPA1P54,
UNC13C, TBC1D32, LHFPL5, IGFL4, ZNF431, SCD5, BAZ2B, DMAC2L, CFAP92, TECRL, RABGAP1L, GLIPR1L2, APOL4, SLC2A5, STARD9, RP11-484L7.2, SKINT1L, GRAMD4P3, SLC60A2, ZBTB37, ZNF891, CAPS2, FER, PPIP5K2, TAC4,
MORC4, CEP43, ZNF736, GOLGA2P5, MPV17L, FAM47E, SERPINA10, EFCAB12, ARHGEF9, RPS4XP5, CTD-2311M21.2, CHRNA7, CA5A, ELMO1, PEX26, CMSS1, ZNF562, CHMP1B2P, CLEC4E, HTN3, MBD5, AC024560.3, RGR, ASPA, TMEM45A,
NME7, CNKSR3, CTCFL, SLC14A2, SPP2, USP33, SCAND2P, B3GAT1, FYB2, MDM4, ARID1B, ABO, PEAK1, TRIM22, YAF2, ANKLE1, RP11-124L9.2, SAG, RP11-526A4.1, RP5-1000K24.2, RGSL1, IQCF3, RDH16, NAIP, ETFB,
RP11-15J10.8, PKD1L2, LCLAT1, KATNAL2, ZC3H6, TNR, ZNF774, ATP5F1AP10, MTCO3P39, TAF1, RP11-289A15.1, CYP2C9, ATAD2B, RP11-728D14.6, KMO, KLHL33, UGGT2, ACBD7, TBCK, PACRGL, CACNB4, CSTPP1, LRIG2, NIBAN3, DNTTIP2,
N4BP2L2, WDR87, PPP5D1P, SPN, SMG1, ZBTB8B, USP8, KCNJ6, TTC6, ACSF3, CNOT2, NEGR1, ZNF844, PLEKHA5, ZNF224, HERC2P4, PDE4DIP, MAPKAPK5, ACADSB, RILPL2, AP4S1, GABRR3, ZDHHC21, DLEU1, MCTP2

Transcription factor: ZNF471 (zinc finger protein 471)
